GO term: response to peptide hormone
Species: Canis lupus familiaris
Database: Gene Ontology annotations
Description: Any process that results in a change in state or activity of a cell or an organism (in terms of movement, secretion, enzyme production, gene expression, etc.) as a result of a peptide hormone stimulus. A peptide hormone is any of a class of peptides that are secreted into the blood stream and have endocrine functions in living animals.
Identifier: GO:0043434
Synonyms: response to peptide hormone stimulus; response to polypeptide hormone stimulus
Parent terms: is a response to hormone; is a response to nitrogen compound; is a response to oxygen-containing compound
Child terms with annotated genes: response to insulin (93); response to glucagon (8); response to luteinizing hormone (5); response to corticotropin-releasing hormone (8); response to growth hormone (13); cellular response to peptide hormone stimulus (132); response to gonadotropin-releasing hormone (5); response to vasopressin (1); response to thyrotropin-releasing hormone (1); response to melanocyte-stimulating hormone (1); response to angiotensin (12)
Aspect: biological process
Evidence codes: IBA biological aspect of ancestor; IEA electronic annotation

Genes annotated directly (2):
- PRLH (prolactin releasing hormone): involved in, IBA; IEA
- STAT3 (signal transducer and activator of transcription 3): involved in, IBA; IEA

Genes annotated directly: involved in, IBA (4):
- STAT2 (signal transducer and activator of transcription 2)
- STAT4 (signal transducer and activator of transcription 4)
- STAT5A (signal transducer and activator of transcription 5A)
- STAT6 (signal transducer and activator of transcription 6)

Further genes annotated to more specific terms (150):
- A0A8I3P898
- A1BG (alpha-1-B glycoprotein)
- ACE (angiotensin I converting enzyme)
- ACTN2 (actinin alpha 2)
- ADCY6 (adenylate cyclase 6)
- AGT (angiotensinogen)
- AGTR1 (angiotensin II receptor type 1)
- AGTR2 (angiotensin II receptor type 2)
- AHCYL1 (adenosylhomocysteinase like 1)
- AKT3 (AKT serine/threonine kinase 3)
- APC (APC regulator of WNT signaling pathway)
- APPL1 (adaptor protein, phosphotyrosine interacting with PH domain and leucine zipper 1)
- BGLAP (bone gamma-carboxyglutamate protein)
- C2CD5 (C2 calcium dependent domain containing 5)
- CAMK2A (calcium/calmodulin dependent protein kinase II alpha)
- CAPN10 (calpain 10)
- CAV1 (caveolin 1)
- CAV2 (caveolin 2)
- CITED1 (Cbp/p300 interacting transactivator with Glu/Asp rich carboxy-terminal domain 1)
- CRHBP (corticotropin releasing hormone binding protein)
- CRHR1 (corticotropin releasing hormone receptor 1)
- CRHR2 (corticotropin releasing hormone receptor 2)
- CRY1 (cryptochrome circadian regulator 1)
- CRY2 (cryptochrome circadian regulator 2)
- CSF2RA (colony stimulating factor 2 receptor subunit alpha)
- CYP11A1 (cytochrome P450 family 11 subfamily A member 1)
- CYP11B1 (cytochrome P450 family 11 subfamily B member 1)
- CYP24A1 (cytochrome P450 family 24 subfamily A member 1)
- CYP27A1 (cytochrome P450 family 27 subfamily A member 1)
- CYP27B1 (cytochrome P450 family 27 subfamily B member 1)
- CYP27C1 (cytochrome P450 family 27 subfamily C member 1)
- DENND4C (DENN domain containing 4C)
- DNAI1 (dynein axonemal intermediate chain 1)
- EDN1 (endothelin 1)
- EDNRA (endothelin receptor type A)
- EGR1 (early growth response 1)
- EPRS1 (glutamyl-prolyl-tRNA synthetase 1)
- FER (FER tyrosine kinase)
- FOXC2 (forkhead box C2)
- FOXO1 (forkhead box O1)
- FOXO4 (forkhead box O4)
- GCG (glucagon)
- GCGR (glucagon receptor)
- GH1 (growth hormone 1)
- GHR (growth hormone receptor)
- GHRHR (growth hormone releasing hormone receptor)
- GLP1R (glucagon like peptide 1 receptor)
- GLP2R (glucagon like peptide 2 receptor)
- GNAS (GNAS complex locus)
- GNRHR (gonadotropin releasing hormone receptor)
- GOT1 (glutamic-oxaloacetic transaminase 1)
- GPER1 (G protein-coupled estrogen receptor 1)
- GPLD1 (glycosylphosphatidylinositol specific phospholipase D1)
- GPR173 (G protein-coupled receptor 173)
- GRB10 (growth factor receptor bound protein 10)
- GRB14 (growth factor receptor bound protein 14)
- GSK3A (glycogen synthase kinase 3 alpha)
- GSK3B (glycogen synthase kinase 3 beta)
- HRAS (HRas proto-oncogene, GTPase)
- IGF1R (insulin like growth factor 1 receptor)
- INHBB (inhibin subunit beta B)
- INPP5K (inositol polyphosphate-5-phosphatase K)
- INS (insulin)
- INSIG1 (insulin induced gene 1)
- INSIG2 (insulin induced gene 2)
- INSR (insulin receptor)
- INSRR (insulin receptor related receptor)
- IRS1 (insulin receptor substrate 1)
- IRS2 (insulin receptor substrate 2)
- IRS4 (insulin receptor substrate 4)
- JAK1 (Janus kinase 1)
- JAK2 (Janus kinase 2)
- JAK3 (Janus kinase 3)
- KCNQ1 (potassium voltage-gated channel subfamily Q member 1)
- LEP (leptin)
- LHCGR (luteinizing hormone/choriogonadotropin receptor)
- LOC100686341 (granulocyte-macrophage colony-stimulating factor receptor subunit alpha-like)
- LOC100856339 (phosphatidylinositol 3-kinase regulatory subunit gamma)
- LPIN1 (lipin 1)
- LPIN2 (lipin 2)
- LPIN3 (lipin 3)
- MAPK1 (mitogen-activated protein kinase 1)
- MAS1 (MAS1 proto-oncogene, G protein-coupled receptor)
- MEAK7 (MTOR associated protein, eak-7 homolog)
- MTCL2 (microtubule crosslinking factor 2)
- MTOR (mechanistic target of rapamycin kinase)
- NDEL1 (nudE neurodevelopment protein 1 like 1)
- NPR2 (natriuretic peptide receptor 2)
- NR4A1 (nuclear receptor subfamily 4 group A member 1)
- NR4A2 (nuclear receptor subfamily 4 group A member 2)
- NR4A3 (nuclear receptor subfamily 4 group A member 3)
- OGT (O-linked N-acetylglucosamine (GlcNAc) transferase)
- OTOP1 (otopetrin 1)
- PARP1 (poly(ADP-ribose) polymerase 1)
- PCK1 (phosphoenolpyruvate carboxykinase 1)
- PCK2 (phosphoenolpyruvate carboxykinase 2, mitochondrial)
- PDK2 (pyruvate dehydrogenase kinase 2)
- PDK4 (pyruvate dehydrogenase kinase 4)
- PDPK1 (3-phosphoinositide dependent protein kinase 1)
- PIK3R1 (phosphoinositide-3-kinase regulatory subunit 1)
- PIK3R2 (phosphoinositide-3-kinase regulatory subunit 2)
- PKLR (pyruvate kinase L/R)
- PKM (pyruvate kinase M1/2)
- POMC (proopiomelanocortin)
- POU4F2 (POU class 4 homeobox 2)
- PPARG (peroxisome proliferator activated receptor gamma)
- PRKACA (protein kinase cAMP-activated catalytic subunit alpha)
- PRKAR1A (protein kinase cAMP-dependent type I regulatory subunit alpha)
- PRKCD (protein kinase C delta)
- PRKCI (protein kinase C iota)
- PRKCZ (protein kinase C zeta)
- RAB10 (RAB10, member RAS oncogene family)
- RAB13 (RAB13, member RAS oncogene family)
- RAB31 (RAB31, member RAS oncogene family)
- RAB8A (RAB8A, member RAS oncogene family)
- RAF1 (Raf-1 proto-oncogene, serine/threonine kinase)
- RARA (retinoic acid receptor alpha)
- RARB (retinoic acid receptor beta)
- RARG (retinoic acid receptor gamma)
- RARRES2 (retinoic acid receptor responder 2)
- RELA (RELA proto-oncogene, NF-kB subunit)
- RPS6KB1 (ribosomal protein S6 kinase B1)
- SESN3 (sestrin 3)
- SHC1 (SHC adaptor protein 1)
- SLC25A33 (solute carrier family 25 member 33)
- SLC2A1 (solute carrier family 2 member 1)
- SLC2A4 (solute carrier family 2 member 4)
- SLC30A10 (solute carrier family 30 member 10)
- SOCS7 (suppressor of cytokine signaling 7)
- SORT1 (sortilin 1)
- SOS1 (SOS Ras/Rac guanine nucleotide exchange factor 1)
- SOS2 (SOS Ras/Rho guanine nucleotide exchange factor 2)
- STXBP4 (syntaxin binding protein 4)
- SYAP1 (synapse associated protein 1)
- TBC1D4 (TBC1 domain family member 4)
- TCF12 (transcription factor 12)
- TGFBR3 (transforming growth factor beta receptor 3)
- TRARG1 (trafficking regulator of GLUT4 (SLC2A4) 1)
- TRIB3 (tribbles pseudokinase 3)
- TRIM16 (tripartite motif containing 16)
- TRPV4 (transient receptor potential cation channel subfamily V member 4)
- TSC1 (TSC complex subunit 1)
- TSHR (thyroid stimulating hormone receptor)
- TYK2 (tyrosine kinase 2)
- USF1 (upstream transcription factor 1)
- ZBED3 (zinc finger BED-type containing 3)
- ZBTB7B (zinc finger and BTB domain containing 7B)
- ZDHHC7 (zinc finger DHHC-type palmitoyltransferase 7)
- ZFP36L1 (ZFP36 ring finger protein like 1)
- ZNF106 (zinc finger protein 106)
